Regulator: SOX13 (SRY-box transcription factor 13)
Organism: Homo sapiens
Source: RegNetwork

Targets (2):
- SMAD7 (SMAD family member 7)
- SOX13 (SRY-box transcription factor 13)
